gonadotropin secretion
Homo sapiens, Gene Ontology annotations

The regulated release of a gonadotropin, any hormone that stimulates the gonads, especially follicle-stimulating hormone and luteinizing hormone.

Identifier: GO:0032274
Synonyms: gonadotrophin secretion
Parent terms: is a hormone secretion
Child terms with annotated genes: luteinizing hormone secretion (2); follicle-stimulating hormone secretion (1)
Aspect: biological process
Evidence codes: IEP expression pattern; IMP mutant phenotype; NAS non-traceable author statement

Genes annotated directly (2):
- GNRHR (gonadotropin releasing hormone receptor): involved in, NAS PMID:8386108
- NIBAN2 (niban apoptosis regulator 2): involved in, IEP PMID:14602737; IMP PMID:18628527

Further genes annotated to more specific terms (2):
FOXD1, TBX3
